# Ocular Muscular Dystrophy

Organism: Homo sapiens
Source: Enrichr library Rare Diseases GeneRIF Gene Lists
Set type: genes associated with a disease
Resource: https://www.ncbi.nlm.nih.gov/gene/about-generif

Genes (55):
AFG3L2, ATXN7, B4GAT1, COL4A1, CRPPA, DAG1, DMD, FKTN, KIF21A, LAMA1, LAMA5, LARS1, LOX, MAG, MAPK1, MB, MT-ATP6, MT-ATP8, MT-ND5, MT-TA, MT-TI, MT-TK, MT-TL1, MT-TL2, OPA1,
PDCD5, PLEC, POLG, POLG2, POLRMT, POMGNT1, POMGNT2, POMT1, POMT2, PRKCD, RNASEH1, RNR2, ROBO3, RRM2B, RXYLT1, SLC25A4, SLC25A5, SLC25A6, SMCHD1, SPAST, SPG7, SSPN, SYT2, TFAM, TK2,
TNF, TNFRSF1A, TNFRSF1B, TWNK, TYMP
